# EI24P4

Organism: Homo sapiens
Source: miEAA, NPInter precursor

microRNAs (2):
- hsa-mir-148b
- hsa-mir-148a
